Organism: Homo sapiens
Source: miEAA, miRTarBase mature

microRNAs (25):
- hsa-miR-1276
- hsa-miR-3660
- hsa-miR-302c-5p
- hsa-miR-552-5p
- hsa-miR-6847-5p
- hsa-miR-4501
- hsa-miR-4708-3p
- hsa-miR-888-3p
- hsa-miR-4526
- hsa-miR-128-3p
- hsa-miR-4502
- hsa-miR-377-3p
- hsa-miR-3922-5p
- hsa-miR-8070
- hsa-miR-6731-3p
- hsa-miR-4330
- hsa-miR-26a-2-3p
- hsa-miR-28-3p
- hsa-miR-3919
- hsa-miR-4756-3p
- hsa-miR-4670-3p
- hsa-miR-10a-5p
- hsa-miR-26a-1-3p
- hsa-miR-1285-5p
- hsa-miR-4762-5p

microRNA set: INTS2
